Disease: leukostasis
Species: Homo sapiens
Database: Alliance of Genome Resources disease annotations
Description: Abnormal intravascular leukocyte aggregation and clumping often seen in leukemia patients. The brain and lungs are the two most commonly affected organs. This acute syndrome requires aggressive cytoreductive modalities including chemotherapy and/or leukophoresis. It is differentiated from LEUKEMIC INFILTRATION which is a neoplastic process where leukemic cells invade organs.
Identifier: DOID:12986
Synonyms: Leukostases; Leukostasis Syndrome; Leukostasis Syndromes
Parent terms: is a leukocyte disease
Evidence codes: IDA direct assay; IEA electronic annotation

Associated genes (2):
- SERPINF1 (serpin family F member 1): implicated, IDA PMID:16797605
- ACE (angiotensin I converting enzyme): implicated via orthology, IEA based on Ace (Rno)
